Organism: Mus musculus
Source: MSigDB 2026.2.Mm, Mammalian Phenotype Ontology

Members (17):
- Bcl2 (B cell leukemia/lymphoma 2)
- Cd151 (CD151 antigen)
- Fah (fumarylacetoacetate hydrolase)
- Glis2 (GLIS family zinc finger 2)
- Hsd17b2 (hydroxysteroid (17-beta) dehydrogenase 2)
- Kif26b (kinesin family member 26B)
- Mpv17 (MpV17 mitochondrial inner membrane protein)
- Mtss1 (MTSS I-BAR domain containing 1)
- Mxi1 (MAX interactor 1, dimerization protein)
- Nos3 (nitric oxide synthase 3, endothelial cell)
- Pikfyve (phosphoinositide kinase, FYVE type zinc finger containing)
- Ptgs2 (prostaglandin-endoperoxide synthase 2)
- Sdc4 (syndecan 4)
- Slc47a1 (solute carrier family 47, member 1)
- Tns1 (tensin 1)
- Upk1a (uroplakin 1A)
- Vamp8 (vesicle-associated membrane protein 8)

Gene list: MP_KIDNEY_DEGENERATION
a retrogressive impairment of function or destruction of either or both of the two excretory organs that filter wastes (especially urea) from the blood and excrete them and water in urine
Exact source: MP:0009641
